positive regulation of hexokinase activity
Homo sapiens, Gene Ontology annotations

Any process that activates or increases the frequency, rate or extent of hexokinase activity.

Identifier: GO:1903301
Synonyms: positive regulation of ATP-dependent hexokinase activity; positive regulation of ATP:D-hexose 6-phosphotransferase activity; positive regulation of glucose ATP phosphotransferase activity; positive regulation of hexokinase (phosphorylating); positive regulation of hexokinase type IV glucokinase activity; up regulation of ATP-dependent hexokinase activity
Parent terms: is a positive regulation of kinase activity
Aspect: biological process
Evidence codes: IDA direct assay

Genes annotated directly (1):
- TIGAR (TP53 induced glycolysis regulatory phosphatase): involved in, IDA PMID:23185017
